Organism: Mus musculus
Source: miEAA, GO Annotations indirect mature

microRNAs (19):
mmu-miR-3090-3p, mmu-miR-124-3p, mmu-miR-185-5p, mmu-miR-3969, mmu-miR-186-5p, mmu-miR-9-5p, mmu-miR-340-5p, mmu-miR-134-5p, mmu-miR-19b-3p, mmu-miR-680, mmu-miR-203-5p, mmu-miR-434-3p, mmu-miR-200a-3p, mmu-miR-181a-5p, mmu-miR-759, mmu-miR-324-3p, mmu-miR-361-5p, mmu-miR-690, mmu-miR-1933-3p

microRNA set: acinar cell differentiation (GO:0090425)
